Organism: Homo sapiens
Source: LncTarD

Positively regulated targets (1):
- DKK3 (dickkopf Wnt signaling pathway inhibitor 3): Melanoma, ceRNA(miR-218), cell proliferation(-);cell invasion(-); PMID 31844121

Regulator (lncRNA or gene): LINC00459 (long independently transcribed non-coding RNA 459)
